Mpp10 complex
Schizosaccharomyces pombe, Gene Ontology annotations

A protein complex that forms a subcomplex of the 90S preribosome. In S. cerevisiae, it is composed of Mpp10p, Imp3p and Imp4p.

Identifier: GO:0034457
Parent terms: is a nuclear protein-containing complex; part of nucleolus; part of 90S preribosome
Aspect: cellular component
Evidence codes: IBA biological aspect of ancestor; IEA electronic annotation

Genes annotated directly (3):
- imp3 (U3 snoRNP-associated protein Imp3): part of, IBA
- imp4 (U3 snoRNP-associated protein Imp4): part of, IBA; IEA
- mpp10 (U3 snoRNP-associated protein Mpp1): part of, IEA; IBA
